ribosome binding
Danio rerio, Gene Ontology annotations

Binding to a ribosome.

Identifier: GO:0043022
Parent terms: is a ribonucleoprotein complex binding
Child terms with annotated genes: ribosomal large subunit binding (6); ribosomal small subunit binding (2); mitochondrial ribosome binding (3)
Aspect: molecular function
Evidence codes: IBA biological aspect of ancestor; IDA direct assay; IEA electronic annotation; ISS sequence or structural similarity

Genes annotated directly (7):
- dap (death associated protein): enables, IDA PMID:36653451; IBA
- zgc:103482 (zgc:103482): enables, IDA PMID:36653451
- shfl (shiftless antiviral inhibitor of ribosomal frameshifting): enables, ISS; IBA
- znf598 (zinc finger protein 598): enables, ISS; IBA
- rack1 (receptor for activated C kinase 1): enables, IEA; IBA
- dapl1b.1 (death associated protein like 1b, tendem duplicate 1): enables, IDA PMID:36653451; IBA
- dnajc2 (DnaJ heat shock protein family (Hsp40) member C2): enables, IEA; IBA

Genes annotated directly: enables, IBA (10):
- cpeb4b (cytoplasmic polyadenylation element binding protein 4b)
- gtpbp6 (GTP binding protein 6)
- cpeb1b (cytoplasmic polyadenylation element binding protein 1b)
- cpeb4a (cytoplasmic polyadenylation element binding protein 4a)
- eef2l2 (eukaryotic translation elongation factor 2, like 2)
- eef2b (eukaryotic translation elongation factor 2b)
- eef2a.1 (eukaryotic translation elongation factor 2a, tandem duplicate 1)
- cpeb2 (cytoplasmic polyadenylation element binding protein 2)
- sec61a1b (SEC61 translocon subunit alpha 1b)
- cpeb3 (cytoplasmic polyadenylation element binding protein 3)

Genes annotated directly: enables, IEA (10):
- eif3k (eukaryotic translation initiation factor 3, subunit K)
- eif5a (eukaryotic translation initiation factor 5A)
- eif5a2 (eukaryotic translation initiation factor 5A2)
- eif6 (eukaryotic translation initiation factor 6)
- guf1 (GTP binding elongation factor GUF1)
- letm1 (leucine zipper and EF-hand containing transmembrane protein 1)
- letm2 (leucine zipper and EF-hand containing transmembrane protein 2)
- letmd1 (LETM1 domain containing 1)
- nomo (nodal modulator)
- ola1 (Obg-like ATPase 1)

Genes annotated directly: enables, ISS (7):
ccdc47 tmco1 ncln tmem147 bag6l pym1 pelo

Further genes annotated to more specific terms (8):
- malsu1 (mitochondrial assembly of ribosomal large subunit 1)
- nmd3 (NMD3 ribosome export adaptor)
- taco1 (translational activator of mitochondrially encoded cytochrome c oxidase I)
- mtrfr (mitochondrial translation release factor in rescue)
- eral1 (Era like 12S mitochondrial rRNA chaperone 1)
- tmem223 (transmembrane protein 223)
- znf574 (zinc finger protein 574)
- denr (density regulated re-initiation and release factor)
